Limosilactobacillus reuteri subsp. reuteri: curated Gene Ontology annotations
Source: UniProt-GOA
Evidence codes: EXP inferred from experiment; IDA direct assay; IMP mutant phenotype; ISS sequence or structural similarity

glycerol metabolic process (biological process, GO:0006071)
- glpK (Glycerol kinase): involved in, ISS

histamine biosynthetic process (biological process, GO:0001694)
- Lreu_0980 (Uncharacterized protein): involved in, IMP PMID:24123819

positive regulation of DNA-templated transcription (biological process, GO:0045893)
- Lreu_0980: involved in, IMP PMID:24123819

symbiont-mediated suppression of host inflammatory response (biological process, GO:0052036)
- Lreu_0980: involved in, IMP PMID:24123819

1,4-alpha-glucan 6-alpha-glucosyltransferase activity (molecular function, GO:0032001)
- Lreu_1346 (dextransucrase): enables, IDA PMID:22361861

dihydroneopterin triphosphate pyrophosphohydrolase activity (molecular function, GO:0019177)
- folQ3 (Dihydroneopterin triphosphate diphosphatase): enables, EXP PMID:38888337

glycerol kinase activity (molecular function, GO:0004370)
- glpK: enables, ISS

oligosaccharide 4-alpha-D-glucosyltransferase activity (molecular function, GO:0033825)
- Lreu_1346: enables, IDA PMID:22361861

bacterial microcompartment (cellular component, GO:0031469)
- pduB (Bacterial microcompartment shell protein PduB): located in, ISS
- pduL (Phosphate propanoyltransferase): located in, ISS
